photoreceptor outer segment membrane
Bos taurus, Gene Ontology annotations

The membrane surrounding the outer segment of a vertebrate photoreceptor.

Identifier: GO:0042622
Parent terms: is a ciliary membrane; part of photoreceptor outer segment
Aspect: cellular component
Evidence codes: IBA biological aspect of ancestor; IDA direct assay; IEA electronic annotation; ISS sequence or structural similarity; TAS traceable author statement

Genes annotated directly (14):
- GNAT1 (G protein subunit alpha transducin 1): located in, IDA PMID:9498812; IEA
- PDE6A (phosphodiesterase 6A): is active in, IBA | located in, IDA PMID:16280326; IDA PMID:33007200; IEA
- RHO (rhodopsin): located in, IDA PMID:10926528; IDA PMID:16280326; IDA PMID:9539726; ISS; 1 more
- PRCD (photoreceptor disc component): is active in, IBA | located in, IDA PMID:23672200; IDA PMID:27509380; IEA
- ANK3 (ankyrin 3): is active in, IEA
- PDE6B (phosphodiesterase 6B): is active in, IBA | located in, IDA PMID:16280326; IDA PMID:33007200; IEA
- PDE6D (phosphodiesterase 6D): located in, IDA PMID:16280326
- PDE6G (phosphodiesterase 6G): is active in, IBA | located in, IDA PMID:16280326
- GUCY2D (guanylate cyclase 2D, retinal): is active in, IBA; IEA | located in, IEA
- CNGB1 (cyclic nucleotide gated channel subunit beta 1): located in, IDA PMID:16280326; IEA
- GUCA1A (guanylate cyclase activator 1A): is active in, IEA
- RDH8 (retinol dehydrogenase 8): located in, TAS
- PDE6H (phosphodiesterase 6H): is active in, IBA
- GNAT2 (G protein subunit alpha transducin 2): located in, IDA PMID:17507570; IEA

Genes annotated directly: located in, IEA (4):
CDHR1 GNAT3 PDE6C PROM1
